Gene set: Hyperfibrinolysis
Species: Homo sapiens
Database: Harmonizome dataset DisGeNET Gene-Disease Associations
Link: https://www.disgenet.org/browser/0/1/0/C3805089
Set type: disease
Association: gene-disease associations curated from genetic association studies
Measurement: genetic association by data aggregation from genome-wide association and other genetic association studies

Genes (11):
- ALB (albumin)
- ANXA2 (annexin A2)
- CAT (catalase)
- F2 (coagulation factor II, thrombin)
- OTOR (otoraplin)
- PLG (plasminogen)
- PML (PML nuclear body scaffold)
- PROC (protein C, inactivator of coagulation factors Va and VIIIa)
- RARA (retinoic acid receptor alpha)
- S100A10 (S100 calcium binding protein A10)
- SERPINE1 (serpin family E member 1)
